Gene set: TG(20:2n6/20:2n6/22:4(7Z,10Z,13Z,16Z))
Species: Homo sapiens
Database: Harmonizome dataset HMDB Metabolites of Enzymes
Link: http://www.hmdb.ca/metabolites/HMDB53489
Set type: metabolite
Association: protein-metabolite associations by manual literature curation
Measurement: association by literature curation

Genes (34):
APOA1, APOA4, APOA5, APOB, APOC3, APOE, CD36, CEL, CES1, CETP, CPT1A, CPT1B, CPT2, DGAT1, DGAT2, LIPA, LIPC, LIPE, LIPF, LIPG, LPL, MGLL, MOGAT1, MOGAT2, MOGAT3,
MTTP, P4HB, PLB1, PNLIP, PNLIPRP1, PNLIPRP2, PNPLA3, PNPLA4, SLC27A1
